Compound: N-(2-phenylethyl)-2-quinoxalinecarboxamide
Species: Homo sapiens
Database: DSigDB
Evidence: PubChem bioassay activity

Targets (2):
- NPC1 (NPC intracellular cholesterol transporter 1): Potency 3.5481 uM
- RAB9A (RAB9A, member RAS oncogene family): Potency 1.4125 uM
